# PMC2726954__F2

Organism: Homo sapiens
Source: Harmonizome dataset PFOCR Pathway Figure Associations 2023
Set type: pathway

Quest for genetic determinants of human longevity: challenges and insights (Pathway Figure Optical Character Recognition, )

Genes (7):
- AKT1 (AKT serine/threonine kinase 1)
- AKT2 (AKT serine/threonine kinase 2)
- IGF1 (insulin like growth factor 1)
- IGF1R (insulin like growth factor 1 receptor)
- PDK1 (pyruvate dehydrogenase kinase 1)
- PTEN (phosphatase and tensin homolog)
- SGK1 (serum/glucocorticoid regulated kinase 1)

Study: PMC2726954
Link: https://pfocr.wikipathways.org/figures/PMC2726954__F2.html
